# NR6A1 (nuclear receptor subfamily 6 group A member 1)

Organism: Homo sapiens
Source: ChEA3 tissue library, pancreas
Content: genes co-expressed with the factor in samples of this tissue

Co-expressed genes (300):
PRTG, ADAMTS19, TRIM71, MTTP, CPN1, AMOT, TET1, FBN3, ZFP42, TLN2, CLDN19, FREM2, AKR1D1, GLDC, ACVR2B, LIN28B, PLA2G12B, LRP2, SALL4, SOX11, ZNF286A, F2, LIN28A, PLEKHA8, AK4,
HIC2, IGF2BP1, PRSS12, TRIM24, H3C12, FAT3, LL0XNC01-131B10.2, IPO5P1, DUSP9, SP8, APOC1, KDM5B, MSANTD3-TMEFF1, PTPN5, XKRX, SLC7A3, OR4E1, H1-5, ADAM3B, DPY19L3, CCDC141, H3C8, H3C6, APOA2, PTPN13,
SMLR1, B3GALT1, C5, RP11-275A14.1, OTX2, SOAT2, SLC22A7, COL4A6, COL26A1, LAMA1, CBX2, RPS3AP42, APOE, TTC6, SPHKAP, TF, FLRT3, AGO1, TGIF2, ZNF560, PABPC4L, HYCC1, TYRO3, AFF2, NPY1R,
H2BC10, PGAM1P9, UNC93A, SOX4, CYP26A1, KIT, PDGFRA, ALDH6A1, CYP4X1, H2AC13, APOA1, CNTNAP4, IDH1, SLC30A10, NEUROG3, NLRP7, H3C7, GVINP2, FZD7, MAGEA5P, KEL, FRAS1, APOB, MYL3, GPR101,
N4BP2, AK4P1, H3C13, FGB, ANGPT2, RP11-415I12.2, PCDHB5, RP11-366M4.14, PLSCR5, PGA5, CAVIN4, PLG, HEPH, ZNF730, YPEL4, PGA4, ARHGAP42, OR4K8P, AC104131.1, HAO2, SERINC5, PANK1, SELENOP, FGD6, CEBPA,
NCAPD2P1, SLC2A7, H2BC27P, SLC2A3, SERPINH1, DNMT3A, LRP6, TEAD2, CECR2, TMSB15A, UGT3A1, H3C15, H3C14, ZNF124, EPO, H2BC13, FZD4, DPYS, CTD-2265D6.2, TBL1XR1, RP11-366M4.19, CDH2, H2AC7, SMIM10L2A, ISX,
PRSS35, ZNF48, DNMT3B, GHR, NLGN4X, ZNF260, KALRN, C2orf72, BMP10, FZD5, VWCE, VRTN, SMO, SPMIP5, CAMK2D, TBX20, MYH10, RAB11FIP4, NINL, EGFLAM, GUCY1A2, GRIP1, PDE11A, NREP, ZNF74,
CBS, UNC13C, DCHS1, GPR161, H4C11, FLRT2, ROR2, IGDCC4, LDHB, NPY5R, CDH6, KRTAP9-9, E2F5, H2AC12, RELN, CGA, DLL1, TBL1Y, GALM, COL4A5, DENND2C, HNF4A, ADGRL3, TSPAN6, AGPAT4,
RARB, KLHL13, LAPTM4B, ZBTB46, RP11-235G24.2, KCNH5, DBN1, LIN7A, CACHD1, FGFR2, FAM184A, FOXA1, SHF, TRABD2B, CRISPLD1, ADGRA3, CTD-2342I9.1, GPC2, TEX101, PRODH2, MEX3A, CCNJ, NIPSNAP1, ZNF738, FAM151A,
ACSS3, RP11-404G16.2, PCDHB2, CRHBP, ARID3B, GTF2IP4, SESN3, ARL5B, RP11-231C18.3, TUBB2B, AMHR2, BTN1A1, PARD6G, ADH5, OR4K7P, LIFR, ADD3, DSC2, EMID1, MYCN, TTN, TRIL, KDM6A, GLYATL1, TMTC4,
PCDH15, RP11-472F14.4, ASH2L, GREB1, RP11-62G11.1, MRPL22P1, DIPK2A, FABP1, GATA4, HPX, CRACD, KHDRBS2, ACOX2, HTR1E, KLHL23, ARHGAP42P2, TRIM17, GATA6, ABCA1, EPHA6, RP11-654F3.1, MICOS10P4, KDM1A, LLGL1, TESK2,
PPP1R3A, MSH6, P2RY4, DGKK, MACROH2A2, SPHK2, LYPD6B, RP11-299A16.1, LHFPL1, PRKAB2, DIO1, CBX5, RCOR2, PCMTD1P2, TMEM200C, SMARCAD1, PDE7A, LRIG3, PLCL1, ZBTB39, IGSF3, SALL1, SLITRK2, DPP10, MYCL
